# GO0034333 adherens junction assembly

Organism: Mus musculus
Source: miEAA, miRWalk GO mature

microRNAs (7):
- mmu-miR-324-3p
- mmu-miR-15a-5p
- mmu-miR-9-5p
- mmu-miR-122-5p
- mmu-miR-149-5p
- mmu-miR-541-5p
- mmu-miR-200a-3p
